Organism: Sus scrofa
Source: miEAA, miRBase Seed family mature

microRNAs (1):
ssc-miR-9832-3p

microRNA set: UUUAGAG
